Organism: Aspergillus nidulans FGSC A4
Source: Gene Ontology annotations
Aspect: molecular function
Evidence codes: IBA biological aspect of ancestor; IEA electronic annotation; ISS sequence or structural similarity

Genes annotated directly (1):
- alg8: enables, IBA; IEA; ISS

GO term: dolichyl pyrophosphate Glc1Man9GlcNAc2 alpha-1,3-glucosyltransferase activity
Catalysis of the addition of the second glucose residue to the lipid-linked oligosaccharide precursor for N-linked glycosylation; the transfer of glucose from dolichyl phosphate glucose (Dol-P-Glc) on to the lipid-linked oligosaccharide Glc(1)Man(9)GlcNAc(2)-PP-Dol.
Identifier: GO:0042283
Synonyms: dolichyl-P-Glc:Glc1Man9GlcNAc2-PP-dolichyl glucosyltransferase activity
Parent terms: is a dolichyl-phosphate-glucose-glycolipid alpha-glucosyltransferase activity
